X-linked intellectual disability-hypotonia-facial dysmorphism-aggressive behavior syndrome ORPHA:85329
Homo sapiens, Enrichr library Orphanet Augmented 2021

Set type: genes associated with a disease
Resource: http://www.orphadata.org/

Genes (101):
- AGTPBP1 (ATP/GTP binding carboxypeptidase 1)
- AKIRIN2 (akirin 2)
- AP1S2 (adaptor related protein complex 1 subunit sigma 2)
- ARHGEF6 (Rac/Cdc42 guanine nucleotide exchange factor 6)
- ARL14EP (ARF like GTPase 14 effector protein)
- ARMC8 (armadillo repeat containing 8)
- ATG4C (autophagy related 4C cysteine peptidase)
- ATP6V1B2 (ATPase H+ transporting V1 subunit B2)
- BNIP2 (BCL2 interacting protein 2)
- C9orf72 (C9orf72-SMCR8 complex subunit)
- CAPZA2 (capping actin protein of muscle Z-line subunit alpha 2)
- CARD8 (caspase recruitment domain family member 8)
- CCDC82 (coiled-coil domain containing 82)
- CCDC88A (coiled-coil and HOOK domain protein 88A)
- CELF2 (CUGBP Elav-like family member 2)
- CEP85L (centrosomal protein 85L)
- CGGBP1 (CGG triplet repeat binding protein 1)
- CLEC4D (C-type lectin domain family 4 member D)
- CNEP1R1 (CTD nuclear envelope phosphatase 1 regulatory subunit 1)
- CRBN (cereblon)
- CREB1 (cAMP responsive element binding protein 1)
- CSGALNACT2 (chondroitin sulfate N-acetylgalactosaminyltransferase 2)
- CYRIB (CYFIP related Rac1 interactor B)
- DCK (deoxycytidine kinase)
- DCP2 (decapping mRNA 2)
- DOCK11 (dedicator of cytokinesis 11)
- DYNC1LI1 (dynein cytoplasmic 1 light intermediate chain 1)
- EIF1B (eukaryotic translation initiation factor 1B)
- FGFR1OP2 (FGFR1 oncogene partner 2)
- FOXN2 (forkhead box N2)
- FYN (FYN proto-oncogene, Src family tyrosine kinase)
- GABPA (GA binding protein transcription factor subunit alpha)
- GCA (grancalcin)
- GNA13 (G protein subunit alpha 13)
- GNB4 (G protein subunit beta 4)
- GNG2 (G protein subunit gamma 2)
- GOLGA7 (golgin A7)
- GYPC (glycophorin C (Gerbich blood group))
- HVCN1 (hydrogen voltage gated channel 1)
- HYCC1 (hyccin PI4KA lipid kinase complex subunit 1)
- IFFO1 (intermediate filament family orphan 1)
- ING3 (inhibitor of growth family member 3)
- JAZF1 (JAZF zinc finger 1)
- KBTBD2 (kelch repeat and BTB domain containing 2)
- KBTBD8 (kelch repeat and BTB domain containing 8)
- LIMD2 (LIM domain containing 2)
- MAPRE2 (microtubule associated protein RP/EB family member 2)
- MARCHF1 (membrane associated ring-CH-type finger 1)
- ME2 (malic enzyme 2)
- METTL9 (methyltransferase 9, His-X-His N1(pi)-histidine)
- MMD (monocyte to macrophage differentiation associated)
- MPP1 (MAGUK p55 scaffold protein 1)
- MTPN (myotrophin)
- NSL1 (NSL1 component of MIS12 kinetochore complex)
- NXPE3 (neurexophilin and PC-esterase domain family member 3)
- OSBPL11 (oxysterol binding protein like 11)
- OSBPL8 (oxysterol binding protein like 8)
- OSTM1 (osteoclastogenesis associated transmembrane protein 1)
- PAIP2 (poly(A) binding protein interacting protein 2)
- PHACTR1 (phosphatase and actin regulator 1)
- PIP4K2A (phosphatidylinositol-5-phosphate 4-kinase type 2 alpha)
- PIP4P2 (phosphatidylinositol-4,5-bisphosphate 4-phosphatase 2)
- PLEKHO1 (pleckstrin homology domain containing O1)
- PPP1R17 (protein phosphatase 1 regulatory subunit 17)
- PPP2R3C (protein phosphatase 2 regulatory subunit B''gamma)
- PPP6C (protein phosphatase 6 catalytic subunit)
- QKI (QKI, KH domain containing RNA binding)
- RAB33A (RAB33A, member RAS oncogene family)
- RAB39A (RAB39A, member RAS oncogene family)
- RAB8B (RAB8B, member RAS oncogene family)
- RASSF2 (Ras association domain family member 2)
- RBPJ (recombination signal binding protein for immunoglobulin kappa J region)
- RCBTB2 (RCC1 and BTB domain containing protein 2)
- RCHY1 (ring finger and CHY zinc finger domain containing 1)
- RNF138 (ring finger protein 138)
- RNF175 (ring finger protein 175)
- RNF2 (ring finger protein 2)
- SDCBP (syndecan binding protein)
- SEPTIN7 (septin 7)
- SGTB (small glutamine rich tetratricopeptide repeat co-chaperone beta)
- SH3BGRL (SH3 domain binding glutamate rich protein like)
- SLC2A3 (solute carrier family 2 member 3)
- SNN (stannin)
- SP4 (Sp4 transcription factor)
- SPAST (spastin)
- ST6GALNAC3 (ST6 N-acetylgalactosaminide alpha-2,6-sialyltransferase 3)
- STARD3NL (STARD3 N-terminal like)
- STX7 (syntaxin 7)
- SVBP (small vasohibin binding protein)
- SYT11 (synaptotagmin 11)
- TM6SF1 (transmembrane 6 superfamily member 1)
- TMEM167A (transmembrane protein 167A)
- TMEM170B (transmembrane protein 170B)
- TRDMT1 (tRNA aspartic acid methyltransferase 1)
- UBA3 (ubiquitin like modifier activating enzyme 3)
- UBE2D1 (ubiquitin conjugating enzyme E2 D1)
- VAMP4 (vesicle associated membrane protein 4)
- WIPF1 (WAS/WASL interacting protein family member 1)
- ZEB2 (zinc finger E-box binding homeobox 2)
- ZFAND6 (zinc finger AN1-type containing 6)
- ZNF271P (zinc finger protein 271, pseudogene)
